Organism: Homo sapiens
Source: Harmonizome dataset TISSUES Text-mining Tissue Protein Expression Evidence Scores
Set type: tissue
Association: protein-tissue associations from automated text-mining of biomedical literature
Measurement: association by text-mining

Genes (46):
SCEL PIGY APCDD1 FCGR1BP DNAJA2 LORICRIN FBF1 FGF10 SARS1 RBP4 FBXO17 HOXC6 PARVA PAX1 TWIST2 SIM1 LEF1 CRABP1 USP9X PAX3 FLG FGF8 HOXA5 KCNAB2 FOXD3
ARNT RFXANK DEFB1 WARS1 KLK4 EN1 TWIST1 CNTN2 ASPSCR1 HLA-DMA OPRM1 PAX7 MGAM MYF5 ABCC3 G6PC1 GRM1 NELFCD GH1 ZHX2 MYOG

Set: carapace
A bony or chitinous case or shield covering the back or part of the back of an animal (as a turtle or crab). (BRENDA Tissue and Enzyme Source Ontology, BTO_0001701)
